# syndromic X-linked intellectual disorder Lujan-Fryns-type

Organism: Rattus norvegicus
Source: Rat Genome Database disease ontology annotations
Evidence codes: ISO sequence orthology

A syndromic X-linked intellectual disability that is characterized by a tall, marfanoid stature, distinct facial dysmorphism and behavioral problems and that has material basis in hemizygous mutation in the MED12 gene on chromosome Xq13. Opitz-Kaveggia syndrome is an allelic disorder with an overlapping phenotype.

Genes annotated directly (1):
- Med12 (mediator complex subunit 12): ISO from CTD; ISO from OMIM; ISO PMID:17369503; 1 more

Identifier: DOID:0080985
Synonyms: Lujan-Fryns syndrome; Lujan syndrome; Marfanoid habitus, mild general hypotonia, hypernasal voice, normal testicular size, and distinct craniofacial anomalies; MRXSLF; syndromic X-linked intellectual developmental disorder, Lujan-Fryns type; X-Linked Intellectual Deficit with Marfanoid Habitus
Parent terms: is a syndromic X-linked intellectual disability; is a X-linked recessive disease; is a Marfan syndrome; is a Craniofacial Abnormalities
